XPO4
Homo sapiens, Harmonizome dataset Pathway Commons Protein-Protein Interactions

exportin 4. XPO4 belongs to a large family of karyopherins (see MIM 602738) that mediate the transport of proteins and other cargo between the nuclear and cytoplasmic compartments (Lipowsky et al., 2000 [PubMed 10944119]).[supplied by OMIM, Mar 2009] (NCBI Entrez Gene Database, 64328)

Link: http://www.ncbi.nlm.nih.gov/gene/64328
Set type: interacting protein
Association: protein-protein associations from low-throughput or high-throughput protein-protein interaction data
Measurement: association by data aggregation

Genes (1060):
PRKAB1, ILKAP, GIGYF2, RIMS1, MAPK1, GNAI2, PKN2, SYNE2, RANBP2, TRAPPC3, PLAA, ROCK1, CDC37, RSF1, TMPO, ANXA9, TBC1D1, PRMT5, IPO9, ARHGEF2, CACYBP, MAPRE1, LRCH4, CSTF3, CHI3L1,
DNAJC9, CDK4, PRKACB, SRP68, VPS25, OSBP, PPM1B, ARF4, OXSR1, GOLGA7, GBA1, RAPGEF4, TSG101, SEPTIN9, TJP2, SMC3, PTPN6, VPS11, DOCK8, SYK, NSMCE3, URGCP, SETD3, STX4, PLEKHG3,
EXOC7, LGMN, KLC2, ULK3, OTULINL, RAB9A, ASAH1, CDK11A, ZW10, AP2M1, PTPN1, BRF2, HCFC1, PHB1, CNOT11, ZWINT, SLC25A33, GOLIM4, CDC42BPB, CHP1, AP3S1, VAPA, PSMC4, PIK3C2B, ARHGAP4,
DOCK1, PRKACA, NONO, VPS26A, CSK, STEAP3, ARFGEF1, HAX1, SLC25A13, RHOF, RAB1A, PHGDH, SCAMP4, GPRC5A, HSP90AB1, ARL2, TECR, RAP1GDS1, PTP4A1, SEPTIN2, PLEC, ATP1A1, ATP1A4, RAB7A, GRIPAP1,
SCFD1, CAPZA2, HADHA, MCM4, SNX15, CASP10, EEF2, UBA1, SCP2, LARS1, RALA, TXLNG, PFKL, ITGB2, RCC2, IMPDH2, PLEKHA2, PCBP1, ARHGAP1, WASHC5, FDFT1, PSMD2, VPS4B, SNX5, RAP1A,
PSMD12, SCYL1, PSMC6, CAND1, RRAS2, EIF3B, ACTN2, SNX6, CHD4, TXLNA, HIP1, VPS36, ACTN4, RAB33B, FGD3, ABR, KHDRBS1, CTSA, CCND1, TAP1, AIDA, PGAM5, RACK1, YKT6, GNAQ,
LDHA, HSP90AB2P, TRAPPC5, EPHA2, DYNC1LI2, ATP2A2, PMF1, TBC1D15, SUN2, PPP2CB, MX1, MYH14, EPB41L5, TIMM50, PCBP2, TUBB1, IARS1, CALR, MAP2K3, GADD45GIP1, DIDO1, ATP6V1D, TUBGCP2, EIF2B4, CCDC50,
PRKAR2A, CARS1, LRBA, VPS33B, TKFC, COMMD5, EZR, MYO6, PPL, BAG6, DNM3, HNRNPR, RABAC1, SNX12, VCP, REPS1, ACTB, PCNA, KPNB1, EXOC8, ATG5, COG5, RABL3, ATP5PF, NCKAP1L,
FLNA, EPB41L2, TTC19, GMPS, RMND1, TP53BP2, MAP1S, PSMD13, ARL8A, CLGN, STX18, SOX2, UBXN1, CYFIP1, ANXA4, PITPNM1, SEC61G, UQCRC2, PHB2, SAR1A, CD46, RAB18, MYH9, EXOC3, RARS1,
RAB5C, TPP1, CSE1L, PITPNB, UBE3C, XPO5, KIF11, TLN1, CKAP4, SH2D3A, SEPTIN7, VPS37B, PSAP, CLN5, TRAPPC4, ECSIT, SEPTIN8, PFKP, RDX, TM9SF1, TBC1D10B, ERBB3, VDAC2, CPSF6, STOML2,
ATP6V1E1, VTA1, TELO2, XRCC6, ADK, MAPKAPK2, KNTC1, DLST, EGFR, ARHGEF7, ARL6IP1, ATP6V1H, ANKFY1, TGFBRAP1, AP3D1, DOP1B, PRKDC, RAB3GAP1, MAPK3, VPS18, EIF4G3, CCT7, PLS1, UBC, DPYSL2,
RTN3, PABPC1, SPTAN1, SEC31A, PLEKHA7, FLNC, SIGMAR1, ZMPSTE24, AP2A1, EIF4A2, HAUS1, VPS39, ESYT1, CTNND1, EPS8L3, CSNK1A1, RANBP17, THOC1, TARS1, GOLPH3L, ADRM1, TAGLN2, BNIP1, ARCN1, SNX13,
LEMD3, HSP90B1, MAD2L1, TPM3, STAT5B, TSC1, RAB2A, RANBP1, VPS33A, MAPK8, ALDH2, GAPVD1, EIF4A1, ABCD1, SEC61A1, CHMP6, EIF5A, VAC14, IPO8, SLC7A5, TAOK3, HGS, PSMD3, DGKQ, ATAD1,
USP9X, SNX4, COPA, SEPTIN11, AP1S1, GLYR1, VPS28, GFPT2, TFRC, ARL15, EIF2D, SEC23B, CHD3, KHSRP, DNAJA2, TRIM24, SMARCB1, PKM, STAT3, CANX, MAPK8IP3, OSBPL11, BZW2, VTI1A, USO1,
CSNK2A2, SCAMP1, NIBAN2, KARS1, CENPV, PRKCD, FASTKD4, RBX1, LPCAT2, ACSF2, SFT2D2, PPP4R3A, FERMT1, DHCR7, XRCC4, WDFY3, PPM1A, PPP1CA, PLIN3, TRRAP, TUBB3, GNA13, SPECC1L, RAB21, ITPK1,
VPS51, VSNL1, ANXA5, HOOK1, SLC3A2, RHOT1, GOSR1, VAPB, RHEB, PRAF2, LGR5, OPLAH, MTOR, ZWILCH, DNM1, LCP1, GBF1, ABI1, CSDE1, CAP1, ARL1, RAC1, USH1C, SEC23A, STX12,
CYB5R1, NEK9, CDK5, STAG1, EXOC6, CDC42, DCTN3, M6PR, UBA7, SEPTIN10, CYRIB, RAB5A, IPO13, EFTUD2, ANKRD11, CADPS2, ELAVL1, RAB25, DNAJA1, IKBKB, SCCPDH, SH3GL2, COPE, ATP2B2, EIF3F,
ATAD3C, WDFY1, PIK3R4, XRCC5, SERPINH1, DYNLRB1, DIAPH1, RACGAP1, GAPDH, KLC1, COMMD3, HAUS3, CTPS1, SERPINB8, FLNB, MYO7B, STARD7, ATP2A1, SH3GLB2, COPG2, MYO1F, EPHB2, TEC, CPT1A, GRTP1,
SFXN3, EIF4G1, HIP1R, SNTB2, PPP2R5E, XPO7, ARHGEF26, GAA, NUDC, CLASP2, HSPA1B, CORO7, MARS1, DST, PAICS, FNTA, UCHL3, IST1, LSG1, DUSP3, XPOT, VPS16, RAB6A, CAMK2D, COLGALT1,
SCARB2, NDUFS1, AP1M2, DHX9, NAAA, PLOD1, GALK1, GFPT1, EXPH5, STX5, TUBB4A, SGK3, LMO7, KIF5A, CUX1, KIF5C, PPP5C, UTRN, PDS5A, SART3, CHMP5, TPX2, ACOT8, RNPEP, TBC1D9B,
IPO7, MVB12A, TMED1, ELMO2, IPO5, ERLIN1, AP3M1, NKIRAS2, ANXA7, ANAPC7, STK39, NIBAN1, NOMO1, GOSR2, RAB10, SFT2D3, AP3B1, OSBPL8, CAB39, BLOC1S4, PDCD6IP, CPNE3, HSP90AA2P, NCSTN, SYNCRIP,
COPG1, EPS8L2, ACTG1, CISD2, BCCIP, PSMC3, RALB, ATP2B1, VARS1, LPCAT1, RAB5B, PTK2, PPP2R1A, ARL5A, TUBAL3, BET1, PSMD14, SRP14, BCAP29, ATP6V0D1, CAPN2, SMAD4, PPP2CA, ILK, ENO1,
SCFD2, MAPKAPK3, RANGAP1, PPP1R9B, MAP2K2, ACTN1, CUL4A, STARD10, RAB3GAP2, DNMBP, FASN, PLA2G4A, DYNC1LI1, SPC25, NAPA, SMC4, SNX3, ANXA11, PSEN1, USP15, AHNAK, MOSPD2, HAT1, HNRNPH1, PRMT1,
ASPSCR1, ARFRP1, SLC30A9, GNB1, PPP1CB, ATP6V1C1, PDHB, RAB11B, RAB43, GPA33, LASP1, CDIPT, SDF4, ACLY, SNAP29, GNA11, DNM2, OGDHL, USP8, TLN2, BTRC, HADHB, GNAO1, MARK2, ARHGDIB,
CDC42SE2, RNH1, GALC, CHMP1A, SRPRA, PABPC4, ARHGAP17, FGD4, ANXA6, HNRNPM, ATAD3A, EXOC5, THOC5, IKBKG, IRF9, RPS6KA3, CDC5L, UHRF1, CPLX1, PPP1R7, SET, GOPC, CLTC, SHD, SMC1A,
EHD1, STXBP3, ARF1, PLCB3, BAIAP2, CHMP2A, GOLT1B, EEF1G, RASL11A, PSMD6, STAM, PACSIN2, PLEK2, RAB13, EIF2B2, VAV2, SWAP70, FLOT1, PDCD10, DHX15, FBXW11, STX7, ALDH18A1, RRAS, XPO1,
HLA-C, RAB15, MVP, ATP6V1B2, CHMP1B, PSMC5, KIF5B, PPT1, NRDC, AP1B1, RHOT2, EHD4, SPTBN1, NF1, BLOC1S1, LYN, DYNC1I2, NSF, ANP32B, COPB2, RAC2, MOB1B, CAPZA1, RAB35, MON2,
GNAS, APEX1, RBBP4, IFRD1, MYL6B, CNPY3, ERGIC1, SNX14, STARD5, COG3, CASK, NUCLEOLIN, ESYT2, ADAM10, RIN1, PLS3, RHOG, CALM1, ATP4A, ALAD, MSN, HARS1, VPS45, KIF1A, GDI2,
IQGAP1, DHCR24, GSK3B, DOCK6, NEDD1, AP1G1, BIN1, ATXN10, NRBP1, ANXA1, SNX9, IDH1, SCAMP3, VPS29, PTPN9, CD9, SRP72, TUBB8, EPS8, MYOF, RUFY1, LANCL1, RPS6KA1, MYO1E, WASF2,
EEF1D, IKBIP, GNAI1, PHLDA3, FKBP8, TNK1, VAMP7, CDK1, PICK1, SEPTIN14, ANXA3, NRAS, EIF2B3, RAB1B, HOOK2, RAP2B, KLC4, RAB11A, SMAD2, SNF8, ATAD3B, PRR4, CLTA, TBC1D4, NAPG,
SLC25A24, EIF3D, ARAP1, ATP2A3, GOLPH3, DTNBP1, SMC2, HNRNPD, FAR1, GRK3, PRKAG1, SEC63, ERLIN2, TTI1, MAPK13, ZFYVE1, APPL2, ATG3, EIF2B5, PABPC3, RAB20, PPP1CC, ARHGEF1, GNAI3, RIC8A,
SNX2, UBQLN2, RAB23, STXBP2, IPCEF1, IMMT, ATR, GTPBP1, DYNC1H1, DYNLL1, VPS52, ANXA2, PSMD11, FAF2, PIN1, SH3BP1, UBQLN1, TNFAIP8, PCYOX1, RABL6, PLEKHA5, HTT, DARS1, ATL3, ACAP2,
ATP1A3, VPS4A, ERBIN, CSNK1D, CLPB, SACM1L, ARAP3, BLOC1S5, CARD9, IDH2, ARL8B, PIP4P1, OGDH, AP2A2, MTA2, STX17, HSPD1, SNX1, HSP90AA4P, EXOC1, FCSK, PSMD7, DDB1, SURF4, FLII,
GRK2, VPS35, SLC25A12, OSBPL3, FIG4, PTK2B, UBE2O, NAGLU, SLC1A5, ACTN3, CUL4B, SNX27, LAMTOR3, ARAF, VASP, OSBPL10, RINT1, NF2, IQGAP3, AHCY, PLA2G4B, LAMP2, SDHA, ATP6V1C2, ACOT11,
STX3, ATP6V1G1, GRB2, CKAP5, WASHC4, CTPS2, POLD1, RPLP0, TAOK1, LDHB, GM2A, ARHGAP8, CNN2, UNC93B1, BLOC1S6, ATP6V0C, TAP2, PPA2, AKT1S1, PDS5B, STIP1, CYFIP2, CHEK1, CNOT3, TOM1,
NEU1, ACTG2, RAB14, SHB, RABEP1, TBC1D17, PHLDA2, WASL, HEATR3, KIF4A, HSP90AA1, LGALS4, TRAP1, DOCK5, STAT6, ZFPL1, AGPAT5, DNM1L, DGKK, LAMP1, LRRC8C, CIB1, MAPK7, ERGIC3, SEC61B,
HSPA9, SCAMP2, IQGAP2, SELENBP1, CCT3, ARHGAP35, VAMP8, ZHX1, TUFM, LRPPRC, SNPH, CNTNAP1, KIF2A, DCTN2, RABL2A, TNPO1, HSD17B12, PDCD4, GNAT3, ARHGEF10L, THOC2, CCT5, LMAN2, ATP2B4, AIMP1,
PITPNA, PPP2R2A, VRK1, PLEKHH1, GNAL, BCAP31, BLOC1S2, ACSL3, CPNE1, RAB19, RIGI, AARS1, GSTK1, STAT1, EXOC2, TRIP13, SYNJ2BP, CDC42BPG, SNAP23, WNK1, SQOR, TRIM28, C11ORF48, WASHC2A, LRP10,
USE1, LIN7C, ATG7, MAP2K4, MCM2, ERGIC2, MOGS, BABAM2, ATP1A2, PLEKHA1, CCT8, WASH2P, BAZ1A, OLA1, PSMD1, BAZ1B, ARF6, NUP50, RSU1, PIK3R1, STAT5A, CCT2, QARS, ARFGEF2, ELMO3,
RAB17, NCAPG, SF3A1, ATP5F1B, KIFC1, STX16, SNX8, COPZ1, CYRIA, CDC23, TJP1, RPS6KA4, KTN1, YIF1A, RPS6KA2, PRKAA1, WDR77, PLEKHF2, RB1, VIPAS39, SEC22B, ALDH1L2, HSP90AB4P, FNBP1L, WLS,
EIF3H, GARS1, SKP1, VAMP3, CCT6A, RRM1, DDOST, APEH, FRMPD3, BUB3, KIF20B, PPP2R1B, PDHA1, SNX17, MSH2, RHOA, RAN, MCM6, CNOT10, CFL1, PDZD8, GART, SLIRP, AP2B1, RIF1,
ATM, PCTP, EXOC4, CTNNB1, MYL6, PDCD6, GNA12, EIF2B1, STK38, TNPO2, KCTD12, ATP2B3, ARHGAP18, COPB1, ATP6V1A, COG4, AXIN1, SH3GLB1, NEK6, MAPK14, CLCN7, RTN4, HLA-B, STAMBPL1, SNAPIN,
SNX7, AGK, AFG3L2, PDIA6, SEL1L, TMED10, JAK1, RAB8A, RPS6KA5, CAT
